Gene list: Response to Glucocorticoid (GO:0051384)
Species: Homo sapiens
Database: Enrichr library GO Biological Process 2026
Set type: genes annotated to a Gene Ontology biological process
Resource: http://www.geneontology.org/

Genes (36):
ZNF764, UGT1A1, SSTR4, ADAM9, ZFP36L1, HNRNPU, TNF, SSTR2, CALCR, UGT1A8, REST, UGT1A4, FAM107A, UGT1A6, IL10, UGT1A10, GOT1, BCL2L11, GHRHR, UGT1A5, UGT1A9, ISL1, ZFP36L2, SSTR5, IL6,
IL1RN, UGT1A3, SLIT2, PDCD7, NR3C1, ZFP36, NEUROD1, UGT1A7, SLIT3, UBE2L3, ANXA1
